Cd4+ Lymphocyte Deficiency
Homo sapiens, Rat Genome Database disease ontology annotations

Identifier: DOID:9007138
Parent terms: is a primary immunodeficiency disease; is a leukocyte disease
Evidence codes: IAGP association of genotype and phenotype

Genes annotated directly (1):
- JAK3 (Janus kinase 3): IAGP PMID:25205547
